TMCO1
Homo sapiens, miEAA, miRTarBase mature

microRNAs (100):
- hsa-miR-34b-3p
- hsa-miR-6807-5p
- hsa-miR-3614-5p
- hsa-miR-6720-5p
- hsa-miR-3652
- hsa-miR-4768-5p
- hsa-miR-6873-3p
- hsa-miR-6889-3p
- hsa-miR-6771-5p
- hsa-miR-4659a-3p
- hsa-miR-4253
- hsa-miR-4280
- hsa-miR-6809-3p
- hsa-miR-3929
- hsa-miR-301a-3p
- hsa-miR-3163
- hsa-miR-6769b-3p
- hsa-miR-130b-3p
- hsa-miR-2116-5p
- hsa-miR-6884-5p
- hsa-miR-6512-3p
- hsa-miR-3064-3p
- hsa-miR-6729-5p
- hsa-miR-365a-3p
- hsa-miR-6741-3p
- hsa-miR-106a-3p
- hsa-miR-6893-5p
- hsa-miR-30a-5p
- hsa-miR-6833-3p
- hsa-miR-7703
- hsa-miR-628-3p
- hsa-miR-744-3p
- hsa-miR-3183
- hsa-miR-6746-5p
- hsa-miR-130b-5p
- hsa-miR-301b-3p
- hsa-miR-4430
- hsa-miR-6747-3p
- hsa-miR-6504-3p
- hsa-miR-1827
- hsa-miR-3942-3p
- hsa-miR-7110-3p
- hsa-miR-6500-3p
- hsa-miR-5011-5p
- hsa-miR-665
- hsa-miR-3945
- hsa-miR-4659b-3p
- hsa-miR-2681-3p
- hsa-miR-6862-5p
- hsa-miR-517-5p
- hsa-miR-4649-3p
- hsa-miR-365b-3p
- hsa-miR-4423-5p
- hsa-miR-130a-3p
- hsa-miR-5100
- hsa-miR-6787-3p
- hsa-miR-6808-5p
- hsa-miR-1277-5p
- hsa-miR-508-5p
- hsa-miR-4753-3p
- hsa-miR-22-5p
- hsa-miR-4252
- hsa-miR-7151-3p
- hsa-miR-4295
- hsa-miR-3622b-5p
- hsa-miR-4478
- hsa-miR-940
- hsa-miR-504-3p
- hsa-miR-96-3p
- hsa-miR-153-5p
- hsa-miR-5197-5p
- hsa-miR-4677-5p
- hsa-miR-410-3p
- hsa-miR-6819-3p
- hsa-miR-4474-5p
- hsa-miR-125a-3p
- hsa-miR-661
- hsa-miR-1250-3p
- hsa-miR-454-3p
- hsa-miR-6877-3p
- hsa-miR-4723-3p
- hsa-miR-4486
- hsa-miR-6817-3p
- hsa-miR-485-5p
- hsa-miR-1976
- hsa-miR-325
- hsa-miR-3135b
- hsa-miR-4793-3p
- hsa-miR-6501-5p
- hsa-miR-5690
- hsa-miR-4649-5p
- hsa-miR-190a-3p
- hsa-miR-3666
- hsa-miR-6849-3p
- hsa-miR-122-5p
- hsa-miR-6875-3p
- hsa-miR-766-3p
- hsa-miR-939-3p
- hsa-miR-1251-5p
- hsa-miR-7160-5p
